# PMC7555177 F5

Organism: Homo sapiens
Source: Enrichr library PFOCR Pathways 2023
Set type: genes read from a pathway figure of a published paper
Resource: https://pfocr.wikipathways.org/

Genes (39):
BAX S1PR3 SMPD1 NSMAF GNAI2 TNF MAPK12 PTEN SPHK1 PRKCZ BDKRB2 GNA11 CER1 PRKCA GBA2 GNA12 ASAH1 SGPP1 GLB1 CTSD PIK3R1 MAP3K5 BCL2 GAB2 ACER3
UGCG FYN MAPK1 CERK S1PR1 AKT2 S1PR4 SMPD2 BID ROCK2 GBA1 GALC PIK3R2 MAP2K1

Study: PMC7555177
